Organism: Mus musculus (genes given as human orthologs)
Source: Harmonizome dataset MPO Gene-Phenotype Associations
Set type: phenotype
Association: gene-phenotype associations from phenotyping studies of knockout mice
Measurement: association by various assays depending on phenotype

Genes (21):
- ADCYAP1 (adenylate cyclase activating polypeptide 1)
- ADGRE1 (adhesion G protein-coupled receptor E1)
- AIRE (autoimmune regulator)
- CCL1 (C-C motif chemokine ligand 1)
- CD247 (CD247 molecule)
- CD274 (CD274 molecule)
- CD28 (CD28 molecule)
- CD3E (CD3 epsilon subunit of T-cell receptor complex)
- CTLA4 (cytotoxic T-lymphocyte associated protein 4)
- DTX1 (deltex E3 ubiquitin ligase 1)
- FOXP3 (forkhead box P3)
- GPR15 (G protein-coupled receptor 15)
- IDO2 (indoleamine 2,3-dioxygenase 2)
- IL10 (interleukin 10)
- IL2 (interleukin 2)
- IL2RA (interleukin 2 receptor subunit alpha)
- IL9R (interleukin 9 receptor)
- RNF128 (ring finger protein 128)
- RXRA (retinoid X receptor alpha)
- SELL (selectin L)
- ZAP70 (zeta chain of T cell receptor associated protein kinase 70)

Set: abnormal regulatory t cell physiology
any functional anomaly of the specialized subpopulation of T cells that act to suppress activation of the immune system and thus maintain immune system homeostasis and prevent pathological self-reactivity; these may include T cells that express the CD8 transmembrane glycoprotein (CD8-positive T cells), those that express CD4 and CD25 (CD4-positive, CD25-positive regulatory T cells or Tregs) and other T cell types that have suppressor function (Mammalian Phenotype Ontology, MP_0004946)
Link: http://www.informatics.jax.org/searches/Phat.cgi?id=MP:0004946
